Organism: Mus musculus
Source: Alliance of Genome Resources curated wild-type expression
Aspect: anatomical structure

Genes expressed here (2):
- Esr1 (estrogen receptor 1 (alpha)): (TS27, immunohistochemistry) PMID:26598695
- Ar (androgen receptor): (TS27, immunohistochemistry) PMID:26598695

Further genes annotated to more specific terms (1):
- Pgr (progesterone receptor)

Structure: glans clitoris
The glans clitoris (glcl) (syn: clitoral glans) (TS:25-TS:28) is the distal part of the clitoris. The glans clitoris is surrounded by the prepuce but it does not lie within a preputial space. The distal part of the clitoral urethra is located within the glans clitoris. An opening forms in the clitoral urethra in the glans clitoris, seen at birth. The urethra forms a large, U-shaped urethral cleft that extends to the tips of the glans clitoris, surrounded by a solid, U-shaped lamina propria and then surrounded by the lamina propria of prepuce. From TS:25-TS:27, is comprised of epithelium and mesenchyme of glans clitoris. At TS:28, is comprised of epithelium and lamina propria of glans clitoris. The epithelium of glans clitoris located dorsally in the clitoris and in direct contact with urethral epithelium. The distal end of the glans clitoris is located just proximal to the urethral opening. The lamina propria contains many diffuse blood vessels.
Identifier: EMAPA:30829
Parent terms: part of clitoris
Child terms with annotated genes: mesenchyme of glans clitoris (1)
